HAND2 (heart and neural crest derivatives expressed 2) (part 2 of 2)
Homo sapiens, TFLink, small- and large-scale evidence

Targets, continued:
SNRPB, NCALD, CAPS2, PNRC2, ERMARD, INSR, CFAP107, KCTD2, CSRNP1, TEX9, RPS20, ATP11A, STK32A, KLF6, PCGF1, FADS3, UBXN6, FAAP20, SPRING, ZNF608, KIF9, SST, DGKD, TSTD2, PLEC,
SLC35G2, KCNH2, TSR2, GPM6B, MFSD11, DST, CCDC74B, LUM, C11orf91, STRC, C20orf141, RNF122, PRKRIP1, IFNGR1, NME4, RTN4, NFKBIA, ATG4C, ACBD4, HFE, ZYX, MRPL50, RAB14, CALM3, PBX3,
ZHX2, POC1A, RPTOR, CSTF3, TMEM42, GPR19, COL22A1, LMAN2L, MCF2L2, TMEM14C, RNF121, ANKRD13B, TP53I3, DTD2, GALNT16, EFCAB12, NAA40, LRP6, HIBADH, PARVA, CACNG2, NFIC, ZNF324B, TNNI3K, KALRN,
PPP2R5C, M6PR, CHRDL2, KANK4, SKA2, BACH1, LINC03041, MLLT10, KY, ZBTB20, CXXC1, TEF, EIF3D, TMEM132C, DOCK5, ATP6V0E2, UBE2O, SLC38A2, COL5A1, HSPB7, VWA3B, MRPL55, PABPN1, CDH1, CTSB,
HEBP2, GIT1, CNOT12, NOMO1, VCF1, MTSS1, ADRM1, CPSF4, SIL1, U2AF2, C4orf33, FGF3, GRAMD4, LARS1, CIAPIN1, WDR36, CCNB3, DPYSL5, WTAP, HSPG2, SLC48A1, GID4, INPPL1, ZNF568, ARMH1,
LAMTOR2, ARPC3, PEAR1, MYT1L, RNH1, ANAPC13, ZDHHC4, TOR3A, EMILIN1, DPF3, TCEANC2, AMT, RBM45, RAD23B, DENND2B, BEX3, SLC18A1, PDE4B, FSTL3, SOX7, BTBD2, RABGAP1L, KDM4B, KRT8, PTPN23,
WNT10A, EXTL3, MIEF1, H1-0, TATDN2, ACADSB, CHRND, ABLIM2, EFCAB14, GLUL, DEFB130B, VAPB, ID2, AMZ2, FMNL3, CTH, BTBD10, TUBB2B, SMC1A, ZNF652, ALDH1L2, ZNF140, BAHCC1, ITGAD, DKK2,
DLC1, BBIP1, OLFML2B, TLN2, VPS13D, VPS4B, TPCN1, PTK7, TMEM119, PACSIN2, KIF16B, ZNF224, TMEM237, ABCC5, SSR3, EEF1AKMT4-ECE2, ANKRD36C, USPL1, ZNF362, NF1, CXXC4, DOK7, MDK, STARD13, UNC5B,
RASSF4, SIRT6, UBE2H, MIA3, SLC22A11, EBPL, CABLES2, PPM1G, NDC80, FAU, EMC6, MBP, KANSL1L, HMOX2, PNPLA6, UNC5C, GPCPD1, ENPP6, STAT1, MPHOSPH6, CACNA2D1, C15orf62, CHGA, SOCS5, MID1IP1,
PACC1, ACTN2, ANKS1B, PCLAF, LIX1, ZFAND4, HTR3B, MRPL49, RBKS, NDRG2, SLC16A7, EFEMP2, PARN, PTRH2, PTGER2, CASP12, PBX1, DNAH7, ANKEF1, MAP4, KHSRP, EEF1AKMT4, SELENOW, DCAF4, WWC1,
BTBD1, MMUT, SLC6A2, SNX4, GTF2F1, DNAJC25-GNG10, POLR3G, ZNF644, CREB3L4, SYAP1, SLC12A4, P2RX3, TMEM105, ACVR1B, HEMK1, PTPRO, ZNF436, FN1, PPHLN1, BEND4, ZNF510, ZSWIM3, PDCL3, PDE1C, DNMT3A,
MAMSTR, ATG5, SPRED2, GGCX, INSYN2B, INO80C, ZC3HAV1L, DNAJC25, PLEKHG3, UBAC2, ATF3, ATAD3C, VMP1, TMIE, NHSL3, OGFOD1, P3H3, RAB3C, DNAJB2, TMEM18, ACHE, ELAVL4, ACSL6, MAP1LC3B2, UCK2,
HIGD1A, PIN4, PLPBP, ASPH, CCNYL1, FRMD3, TRAPPC11, ARHGAP26, LIG4, ZNF195, INTS9, GRID2, FAM229B, NCS1, TLE4, PCLO, MRPL33, USP48, SLC11A2, SYT6, PCSK1, SLC35B4, PDE11A, TUBG2, FBXO25,
SARAF, EPS8L1, ADAMTS3, TMC6, HAUS8, CCND1, NIFK, UPF3B, LZTS2, C1orf105, SH3BP1, FUT8, PDE7B, USHBP1, INMT, CCDC134, ALCAM, CAPN15, DERL2, FBXO31, PPCDC, MAP2K1, CBLL1, GUK1, PM20D1,
CERS3, RAB30, LSM12, ANKRD11, PEX5, CCDC182, CSF1, PRCP, NFKBID, ADAM15, PARVG, KRTAP24-1, NUMA1, MDS2, DKC1, TRIP10, KIAA1191, SEC61A1, SS18L2, YPEL3, BOLA1, AP1B1, NDUFAF5, PRSS3, MYRF,
C2orf68, H2AX, HSP90AB1, PCMT1, OAS1, ATP6V1B1, PTK2, CLEC2D, LRP3, PALMD, C1QTNF6, HDAC7, RAD52, GALK2, PRICKLE2, PLXNC1, NOL6, URGCP, MIX23, FBXO28, SMAD1, RECQL4, INTS2, SMDT1, UQCC1,
TSC22D4, CNNM4, TIMM9, PIM3, SIX5, FRAT1, YAE1, CYB561D1, HNRNPR, MAFK, TAMALIN, RIC8B, SUCO, PNPLA8, MYO7A, SYT8, ZNF625-ZNF20, HSPB6, FAM13A, ADA2, DIPK1B, SHF, LDLRAD4, CACNA1F, ANKDD1B,
RPS16, FKBP15, EPRS1, FOLR1, DPY19L3, PDE8A, BAK1, RBFOX2, WIPI2, ZNF775, ARID4A, SCAF1, TLE3, TRAJ57, LPP, ICA1, CCDC124, SDCCAG8, C14orf180, PDGFRB, RWDD4, BANP, GABRG1, NATD1, ATXN7L2,
PGAP4, ITPR2, MYO1B, CEP63, CLIC4, TTC8, GPR146, DIRAS2, NTMT1, SLC25A16, TMEM130, RPP25L, DLD, ZSWIM7, HEATR4, CDS1, USP28, RAP2C, SLC25A12, FTO, CCN3, PPP1R35, ST20, CYRIB, TANC1,
KIFC3, VEPH1, PROSER3, POLR1E, PDE6B, JRKL, ACTR1A, ZNF791, CBX5, CPA1, TBCD, NECTIN3, SUCNR1, SRGAP2, HDAC10, SPTLC2, ATOSB, TAC3, VASP, CCDC33, CAMSAP3, ASCC2, ARID1B, SSBP3, C19orf48P,
RASIP1, MID1, DNAJB6, LINC02898, LRRC37A3, CTBP2, BEX5, CHMP5, CPNE8, SH2B3, PLAT, GHITM, EIF4A3, TBX2, MYLIP, NANOS1, MIR1915HG, TMEM87B, SMG5, PSD3, TMTC2, AKR1C4, STMN3, SEMA4F, AIFM3,
OSBPL2, CLCN3, AKR1E2, LCORL, KEAP1, SDE2, BRD4, MCHR1, RANBP3, QPRT, BAIAP2, STARD4, GGACT, AFF3, LACTB, B4GALT5, IL34, TMEM120A, CCNG2, KCNIP4, KRABD5, PSD, SOD1, COPS7B, GJC3,
BCAT1, ANKDD1A, URB1, ZNHIT1, NPHP1, KCNC3, ELL2, GPT2, SEMA5A, SAP130, HERC2, COXFA4, RAB40A, PRKD3, GHRHR, EPB41L3, RMND1, TTC13, ZNF512, ZNF354B, CATSPERG, ZNF26, RBMS3, TCIRG1, ZNF184,
AFP, PACRGL, PNO1, TOMM70, CREB5, PCK2, SLC17A2, LRRIQ3, UPF3A, GUF1, CPA2, UBN2, BCAR3, SLC27A1, DOC2B, LNX1, TIMP2, RNF20, WDR86, S100A4, UQCC6, TRAF2, CELF3, ZBTB48, CD37,
CCDC183, KLHDC4, ANKRD24, SERPINB8, SSBP2, ALG3, IARS1, ZNF423, VAMP2, VEGFA, FRYL, ZNF334, PPP2R1B, CIBAR1, MXI1, AMDHD2, WWP2, GNG3, TMEM108, SLC35H1, YLPM1, AP1G2, LSS, DNAH10, ALDH1A2,
SLC22A5, HSPA1A, ZNF808, STUM, TRIB1, FSIP1, NUP42, ITIH4, BBS7, NSMCE2, SETD2, AMD1, WDHD1, IDS, VHL, WFDC3, PLAC8, HEATR5A, TMEM184A, TPP2, SLA, PDE2A, EFR3B, NCK2, METTL8,
ABHD2, TRBV6-7, CELF1, NEK11, LIMCH1, PROCA1, INHA, ODAD3, C8orf76, SRSF7, FAM133A, NTAN1, RHOBTB2, HMGCR, NAE1, PROKR2, ATP6V1G2, TCOF1, ZNF107, SGK2, CSF3R, ZDHHC11, CDK13, PIGP, PCDH1,
BRSK2, DYRK4, CYTH2, PLCD1, SPAST, POPDC2, SLC25A51, C5orf63, STMN4, TBC1D16, MRPL34, RNF25, ZNF251, PRMT5, GPATCH3, BCL2L13, UGDH, OGT, ARL4A, GSTA4, IGF1R, AMN1, YARS1, ABCC1, RABGEF1,
TCEA2, ZNF589, TMEM38A, POLR2H, C1QTNF1, GLRX5, APOO, AXL, NSA2, H2AC11, ACER2, LRRC75B, RNF38, TGDS, SFTPB, RFESD, ODAM, ZNF451, TRIP13, ELAVL2, RAB33A, TNPO1, PDIA3, ZNF565, GLIPR1L1,
HSPB8, DYRK1B, MMP2, GLYATL2, CAMSAP2, UBE2T, AMOTL1, RGS14, ADGRA2, YAF2, PRPS1, MYO5C, NUTM1, TOP1MT, FAM110B, DDX41, SLC2A4RG, MEIS3, ITPR1, CPNE3, BCR, SAPCD2, AGGF1, CCPG1, KLHDC7A,
BRD10, METTL3, ASPHD1, RALA, NR2F6, PDXDC1, CYP2E1, CDK18, SLC6A3, TBC1D1, MYO15A, SRFBP1, BAG3, COL25A1, CAMK2A, CEP126, HIGD1C, NAMPT, CDK11A, GABRA1, NAGK, ZRANB2, RERG, CC2D2B, ROGDI,
C7orf33, ZDHHC14, PICALM, PTPN18, CRADD, SLC35D1, TOM1L1, LAMP1, KIF21A, SLC12A8, FAM204A, LEKR1, MAP3K13, SLC25A40, ILKAP, PHIP, ARSG, ATRX, ABCF1, DDX3X, DDC, RIPOR3, DPH7, MFSD6, CHRM5,
TBC1D25, BHLHE40, PRAME, TM4SF4, ZNF829, CHD9, CYB561, NBPF1, CPSF6, MAB21L2, FADS2, RHOU, NR2F1, CSNK1G3, BRMS1L, PDXK, TBL1XR1, PHACTR4, AKT1, ECE1, SEMA4D, HS3ST2, FYN, P2RY6, TMEM204,
RNF212, CLK3, SEMA3F, SLC36A1, CLDN12, SH3BP4, PPP1R18, NSG2, SYBU, XRCC5, POLR3E, NELFA, NT5DC3, IL13, XPO6, H3C1, GALNT13, DHRS3, PIN1, SAMD15, SMARCD2, EDEM1, FLNA, ZNF500, PSMA6,
PRKCH, PABIR3, PUM1, GPAM, GTF2I, INPP5A, SPSB4, NPPA, GALNT15, GPC5, EARS2, INPP1, CFAP91, LAMC1, AVIL, ZNF823, DMPK, ERGIC1, FAM76A, EVI5, ZNF443, PYROXD2, TBC1D31, CUX1, ICE2,
NUCKS1, PROS1, TRIM52, RCOR3, BCL9L, TMEM14A, EXTL1, RTN1, ZNF79, RGS16, SOCS6, APBB2, AP5Z1, KCNQ2, TSC22D2, HAGHL, ZCCHC8, ITGB5, CCNB1, DPY19L1, PNPLA7, FAN1, ZNF43, TRA2B, IER2,
FN3K, RTN4R, LIMK1, RIBC1, DDX11, ABHD17A, GRIK5, RPP40, FRMD5, MAPKBP1, ARV1, TMEM39A, EXD3, TMUB2, STRADA, METTL4, CNTNAP2, BIRC7, TPM1, EXOSC5, LGALS3BP, PSAP, B4GALT3, HMGCL, TMEM87A,
HELB, PHYH, VAV3, E2F3, FOXO3, P2RX6, ZBTB45, CHCHD6, TPRKB, RAB11FIP3, RNF24, PGBD1, ZNF142, AOAH, MYLK3, GTF3C2, BCL3, ADCY10, CAMSAP1, VCL, TRMT6, WFIKKN1, DBH, ZDHHC2, MINDY2,
DGAT2L6, CRMP1, TOP3A, MPRIP, ADGRG1, FAH, IMMT, CSAD, AFMID, FZD3, CDRT4, MAPK8IP1, GLE1, RTKN, PIGQ, SPIN4, FRMD4B, PAXX, SLC35E1, AKAP6, ZBTB37, TPST1, JARID2, DBP, B4GALT2,
SPG11, TRIM24, C1GALT1C1L, INSIG2, SAMHD1, H2BC12, MGAT2, PACS1, POLA1, ITLN1, CACNA2D4, TBX20, ADAM17, CFAP161, MVD, EPB41L2, MTARC1, ADPRHL1, ZFP37, GABRB3, METTL18, DNAJC27, PSEN2, AP2A2, SECISBP2,
TARS1, PAQR5, TGFB2, CRPPA, GPER1, SVOPL, MBIP, SERHL2, ELAPOR2, SMYD4, DELE1, MATCAP1, PROM1, SPAG4, SYNPO, EFCAB5, RUNDC3A, ERRFI1, TTC3, IDH1, CELSR2, PRDM8, MBLAC2, ZNF321P, C14orf93,
PSME3IP1, HPX, SSH1, GGA1, GLI2, NAA80, NACA, GRINA, GRHPR, ZNF182, NHLRC4, WAPL, PNISR, NCAPG2, SCD5, RGS3, NUDT19, ESYT3, CAST, BICD1, WFIKKN2, SIRT1, RWDD1, ZNF286A, GNG2,
ATXN2, UBN1, UBC, ZNF649, SLC35E4, LTBP3, NOXA1, LMNTD1, RSRC1, NFASC, NR4A1, TYRP1, OGDH, UTRN, LBR, FXYD2, MITD1, ANKRD44, ZNHIT2, MALT1, RRAGB, PCBD2, TUBA1A, COPS5, NT5DC2,
RNF14, TOR1B, ZBED5, LDHB, DNAAF4, PLTP, RBM34, TMEM59, NFIA, ID3, MTF2, OGG1, NDST3, ZNF557, ADAMTS12, DNPEP, HNRNPD, BCS1L, PITRM1, TAF13, ATPAF2, FAM53A, MT-CO3, SLC18A2, RPL18,
TMED10, NT5C, UQCRH, ZNF611, BRICD5, ADSS2, PPIF, SLC6A6, LMO1, PTPA, CDH8, ENTPD5, WNT9B, PHLDB1, TSC22D1, GALNT10, DICER1, ANGPT2, CCDC14, CFAP61, PIGV, RBM27, SLC25A42, MAP3K11, ADNP,
C19orf81, HSD17B11, CCKAR, CCNK, CYGB, OSBPL7, MRPL38, ZNF136, APOC3, OSBPL10, WDR62, MAP3K15, ZNF141, POLL, MORF4L1, REXO5, RAB23, TRMT1L, LPGAT1, PLPP5, DCAF7, MARCHF10, NRBP1, NR1D2, FZD8,
PRMT2IP, ENC1, CDC25A, DKK4, NDUFV1, RXRB, NOL3, NECAB3, GNAI2, HK3, GRID2IP, MED4, TNNT2, SIPA1, PA2G4, USB1, LIMK2, SCG5, SMIM14, DCUN1D3, UBXN8, SCN1A, AVPR2, NAP1L3, UBE2Q1,
C20orf144, ABCA12, STK11, TUSC3, FLOT1, SLC26A11, OTULIN, DRC8, FHL1, GANAB, POP7, RHOBTB1, ZNF219, PPP1R3C, MPV17L2, S100A2, MED14, SPPL2B, ZNF395, CATSPERE, DUSP26, ZNF622, STX16-NPEPL1, TRIM2, WDR45B,
SRRM4, ROBO1, CD276, P4HA2, ST7, TFAM, LDLRAD3, NSUN3, PQBP1, MTMR4, KIF26B, HES6, SLC75A1, SMNDC1, WDR33, PSMB10, ZSWIM4, BCKDHA, ZNF821, UMAD1, FA2H, DPP6, CTTN, STIL, RSAD1,
POU2F2, FBXW7, PRRX1, MEAK7, TSHZ2, ADK, MFN2, SWSAP1, ATP1B1, ACLY, CCDC88A, LARGE2, VMA21, TSPAN17, PSMD9, TFRC, NOD2, CALM2, CLDN5, ARG2, UBE3D, KIAA1614, ZDHHC7, TMEM51, MYLK4,
ZNF468, PDCD10, NAP1L1, MNT, NOX5, MDGA1, PITHD1, RIMS1, TEC, LIPA, NCAM1, SEC14L6, PFN2, SURF1, UTP23, FTH1, KLHL7, AGPAT1, IKBKG, UBA7, SH3TC1, ARIH2, TG, ZNF684, ARHGAP24,
SMARCE1, VTCN1, RCBTB2, SLCO3A1, TIGD4, RTL1, SORD, PACRG, CPT1C, EIF4A1, CHGB, TUSC1, NQO2, DISC1, LEO1, IGSF9B, CLU, CAPN5, PTPN4, CORO2B, IVD, PRPH, KHDRBS1, HNRNPF, PLXND1,
PAQR8, PGBD2, MAN2A2, KCNAB2, SLC25A13, CCDC34, SH2D6, ANKRD50, TPP1, NUP43, TAFA4, ZNF692, MEN1, LINC02694, ADAMTS18, CBLN2, S1PR2, CNGA1, QDPR, ADAR, ZNF718, LRRN2, TRBV6-4, NMT2, MRTFA,
BCO2, BEST1, ENTREP2, SGK1, CADPS, NDUFS2, RALGDS, ETS1, KIFAP3, MLEC, DCLK3, TAF4, SQSTM1, ADHFE1, TOGARAM2, GRIP1, TRAPPC12, KLHL25, CMTR1, BCAT2, IFT140, ENGASE, HABP2, CHD3, SNX3,
RARA, SPEG, INSM2, PPP1R21, MCL1, ALDH1A3, FANK1, STXBP5, GAL3ST1, DCLRE1B, SRRM3, PLEKHA5, HOOK2, MPZ, GRWD1, RGS9, KIAA1671, PLAC1, RTL9, CD302, PHYHIP, ANK1, SLC39A11, NOCT, TUBA1B,
PROKR1, EAPP, CRTAP, GNB1, CA12, NKX6-3, VPS37B, BAG1, PCSK1N, SLC9B1, SYNE1, TYRO3, MAML3, PLPPR5, ADGRB3, SLC25A4, EIF4G1, RPIA, EFHB, WDR70, PGM3, GNAI3, AASDHPPT, FLRT3, ENOPH1,
SCAND1, ZNF519, DCX, UTP14A, ABI2, PHLDA1, ANKRD53, DHX35, MARCHF7, LVRN, MATN2, PCBP2, CZIB, STMND1, GUSB, MAP3K1, AGT, MRPL39, CBLB, HMGA1, WIPI1, VPS18, MYL12A, NT5C2, CBFA2T2,
ALDH3B2, CENPT, DHRS2, ECE2, ADAMTSL2, KIF1A, PSMC6, SPINK4, ID1, KNSTRN, DENND1A, NCOA2, EXD2, KCNIP1, FAM181B, SNX6, ANKRD18B, TXNRD3, ZNF546, FAR2, ALDH8A1, CDH22, LRRN4, TRPM1, SH3D19,
ACTB, KAZALD1, GLRA1, ECI1, PLK3, ATG12, CCT3, SLC25A25, MAPRE2, SPACA6, UFSP1, MSI1, NCOR2, CDC42BPA, TSPAN32, SRBD1, OST4, KRT19, ZNF536, ADGRL1, ZDHHC12, SERPINI1, STAC, KLHL12, TIMM17B,
FARSA, LIMA1, ZNF331, AKAP12, PHF23, SLC25A3, DTNB, USP31, SLC2A8, CCNL1, UBA6, SCAF11, IFRD1, MXRA8, CDK5, ADRA1D, SHPRH, PRR12, XPNPEP2, LAMB4, HCST, PIK3R3, RRP9, MGLL, TBL1X,
F2RL3, KIAA1143, MAGOHB, PHOX2B, TOP2B, NABP1, TRAIP, MPC2, GLB1, TRAFD1, TNIP2, PDCD2, NINL, TMPRSS3, NALCN, ETFBKMT, LSM7, CIT, AP2S1, CKS1B, ZNF225, HK2, RPS26, SESN2, RBM44,
WNT5B, TMEM255A, TCF25, TGFB3, TTC7A, F7, GFRA3, TBC1D12, RAB5A, SMOC2, ABHD12, TMCO6, ANXA3, BSN, SAMD4A, CDH13, C1orf185, BMP7, ALLC, LCNL1, LAMA5, WWOX, CSPP1, MARCHF4, ATP2B4,
SERINC2, KMT2A, PKM, MEF2A, SCAND3, HMGN4, RESF1, ADAMTSL5, AKIP1, UCHL3, KCNJ12, SUSD3, AGO2, PTPN13, CIMIP2C, POLR3H, SLC4A8, SHB, PSME3, TRPV2, SOCS2, ZNF358, RGMB, FNIP1, HPS6,
PXK, EML6, SH2D4B, PIK3C2B, APRT, ILF3, EBAG9, KRABD3, ARHGEF12, ASXL1, TNPO3, PERM1, CCDC83, CGGBP1, NAA60, SMPD1, C3orf38, KCTD19, CTNNB1, MYO9A, DHFR2, BOD1, NEK3, MB, MT2A,
SAR1A, STK16, EGLN2, IL19, CD9, GTF2IRD1, SLC15A4, AP4B1, EMC2, SMIM7, BCL7B, TUBB3, TTC16, BMP4, SLC39A13, HTT, HSPA2, FBXO6, TZMP1, CSNK1G1, STK4, ECH1, IFT38, CHPT1, SMARCB1,
RAVER1, MUC5B, YKT6, DCAF16, PIP4P2, KIF5B, ZNF407, MSL2, ABCC8, NEU4, SIX2, MKNK2, ARHGAP27, RUSC2, PLCG1, TINAGL1, PPM1N, ANXA2, SEC14L1, LSP1, ANKUB1, CPEB3, APOBEC2, SQLE, FXR1,
ZNF711, IGHJ3, GALNT14, PFDN4, E2F4, TTLL6, KNTC1, SIAH2, ZNF521, ILK, GMPR, MSANTD3, POLR2K, C1D, TRBV30, SCAMP5, NELFE, FAM43A, SND1, TXNDC16, TK1, SCAF4, TBC1D10B, EML1, SLC37A3,
CREBL2, KLHL26, GATA2, PRCD, LARGE1, KRIT1, BCOR, MTHFD1L, SOSTDC1, P2RY12, IL17D, PDIA4, MTMR3, B4GALNT2, COMMD6, ARFIP1, MMP15, TAMM41, NUBP1, LRRC17, CD2AP, EZH2, KCTD15, CISD3, PLXNA1,
TSKU, RNF168, EYS, GZF1, ZFAND3, FLRT1, DUSP1, SKIC2, NFATC4, NBEA, SPRYD4, ICAM2, MTFR1L, RAPGEF1, SLC6A12, INPP4B, PPFIA3, TIAM1, ECSIT, TOP1, PDE7A, RANBP1, SH2D2A, TIMM44, AVPI1,
SFR1, CABLES1, SLC35C1, DMD, ATP1A3, TRIM27, NUDT18, ANXA11, VDAC1, LRRC4C, MZT2B, CARHSP1, AAAS, THEM5, SKIC8, MYADM, TMEM218, TRBV6-1, PKD2L2, LSM6, DCAF17, CFAP251, CTNNA1, PDZD2, KIF27,
STARD10, ACOT7, PTPRU, HIP1, CCDC82, ZBTB40, SLC27A5, METTL2B, HSDL2, CDC42EP3, MAN2C1, CCNH, AKAP9, ZNF275, LRIF1, IBTK, PLXDC1, RPS13, ZNF765, TSPAN19, CDCA7L, MRTFB, ATP13A1, GLT8D2, SIRT2,
PDZRN3, APC, TOLLIP, CHRNA4, SPATS2L, COPS4, ENPP3, USP36, C1orf216, TNIK, KCNJ8, CNOT10, FBXL12, KCNG1, ITM2C, PTCH1, FBXO10, ACSF2, STK36, TTC28, INMT-MINDY4, TIPE1, TSSC4, HAPLN1, RNASE4,
GATAD1, FIBP, NSMF, ITGA3, LMAN2, SFRP1, GBA1, EP400P1, KLHDC8B, FAM13C, ATAD1, UPK3B, KDM7A, SVIL, ZMIZ2, WASHC4, PARP10, SEZ6L2, SRCAP, RNF11, SCRN1, PRR5, HID1, TRIOBP, PGRMC2,
C2CD2L, BCL2, GXYLT1, PFKFB2, DNAJB1, OTUD6B, TEAD4, ZBED4, MED25, MSL3, PFKFB3, NTPCR, GPNMB, MEIS2, ARHGEF7, TEX19, DCTD, C7, MCF2L, NFAT5, NELFCD, WSCD2, AOX1, OLFML3, DYRK3,
TTC19, SIPA1L1, CRISPLD1, CCNQ, MRPS30, SPOCD1, C11orf24, MSANTD1, ABCB8, SEPTIN8, ASTE1, ANKS6, FAM117A, ARC, MITF, LRP5, HDDC2, COG1, AXIN2, ABLIM1, UPP2, MPHOSPH10, RAB26, CRIP1, EGFR,
LAMA4, ERN1, HNRNPU, HS6ST1, DIXDC1, CLASP2, ISCU, BCKDK, TLX2, CUTA, SKIDA1, FKRP, RUFY3, EHD3, MPHOSPH8, CORO2A, PTBP1, ZNF668, FADD, HEG1, RIC8A, NOP10, TJP2, SYNCRIP, TMEM88,
LARP4, SAP30, SNAI2, C6orf47, USP47, APOBEC3D, NCKAP5, TMEM126B, ZNF354A, ATG4B, POPDC3, GAPVD1, USP9X, POLR2D, NDUFAF6, TRAJ23, FANCC, SHCBP1, SLC7A11, PLEKHG5, KIAA1755, GJB3, TCF7L2, EIF4EBP3, ARL15,
C9orf50, PRR13, FRZB, HSPA1B, MSI2, ZNF117, RBM15B, PLA2G12B, CCBE1, FGD4, DKK3, RAPGEF3, KCTD16, TRAJ13, ALG2, ADGRB1, SECISBP2L, CDH12, P4HB, NPEPL1, CARD8, SGTA, P2RX4, NTF4, CLK1,
FBLL1, ESRRB, PIEZO1, TBX4, DET1, IQCE, TRABD2B, DLG2, OTUB1, ABCA7, DCSTAMP, GCDH, PPP1R3E, FHAD1, DIAPH1, P2RX1, FBXO45, OR6S1, PSMD2, SUN3, SVOP, DYNLT3, CYTH1, ZNF470, GORASP2,
ISL2, SCYL2, TEDC1, BEND3, CFL1, ARHGDIB, HSD17B7, ANKFN1, SKP2, BDH1, AGK, CACNA1D, FMO1, GPRC5A, CENPC, SLC23A1, PTPN12, EIF3H, LRRTM3, COQ10B, MCCC1, NFE2, TMEM255B, ARHGEF1, PLCB1,
EMC7, PPP6R1, STAG2, PCCA, WDR55, DYNC2I1, PURA, RPL19, DCAF13, MT-ND1, MGRN1, XXYLT1, GFM2, HSPA9, L3MBTL2, COASY, HPS1, TMED7, FNBP4, PTCD1, EEF1D, MAST2, YTHDF1, RNF19A, FUNDC2,
ZNF146, TRBV6-6, TMEM127, MLF2, HMGB1, ZNF714, SRRM2, SPINK9, F8, FUT1, MAK16
